membrane depolarization
Xenopus tropicalis, Gene Ontology annotations

The process in which membrane potential decreases with respect to its steady-state potential, usually from negative potential to a more positive potential. For example, the initial depolarization during the rising phase of an action potential is in the direction from the negative steady-state resting potential towards the positive membrane potential that will be the peak of the action potential.

Identifier: GO:0051899
Parent terms: is a regulation of membrane potential
Child terms with annotated genes: membrane depolarization during action potential (11)
Aspect: biological process
Evidence codes: IBA biological aspect of ancestor

Genes annotated directly: involved in, IBA (12):
LOC101732933, chrna4, chrnb4, chrng, chrnb1, chrna6, chrne, chrna5, chrnb3, chrna1, chrnd, chrnb2

Further genes annotated to more specific terms (11):
- cacna1a (calcium channel, voltage-dependent, P/Q type, alpha 1A subunit)
- cacna1b (calcium voltage-gated channel subunit alpha1 B)
- cacna1c (calcium channel, voltage-dependent, L type, alpha 1C subunit)
- cacna1e (calcium channel, voltage-dependent, R type, alpha 1E subunit)
- cacna1f (calcium channel, voltage-dependent, L type, alpha 1F subunit)
- cacna1s (calcium channel, voltage-dependent, L type, alpha 1S subunit)
- LOC100496654 (uncharacterized LOC100496654)
- scn1b (sodium channel, voltage gated, type I beta subunit)
- scn2b (sodium voltage-gated channel beta subunit 2)
- scn3b (sodium channel, voltage gated, type III beta subunit)
- scn4b (sodium voltage-gated channel beta subunit 4)
